CREB-binding protein (CREBBP)
Therapeutic Target Database, clinical trial target

Gene: CREBBP
Synonyms: CREBbinding protein; CBP
Class: Acyltransferase
EC number: EC 2.3.1.48
Function: Acetylates non-histone proteins, like NCOA3 and FOXO1. Binds specifically to phosphorylated CREB and enhances its transcriptional activity toward cAMP-responsive genes. Acts as a coactivator of ALX1. Acts as a circadian transcriptional coactivator which enhances the activity of the circadian transcriptional activators: NPAS2-ARNTL/BMAL1 and CLOCK-ARNTL/BMAL1 heterodimers. Acetylates PCNA; acetylation promotes removal of chromatin-bound PCNA and its degradation during nucleotide excision repair (NER). Functions as a transcriptional coactivator for SMAD4 in the TGF-beta signaling pathway. Acetylates histones, giving a specific tag for transcriptional activation.

Drugs by highest clinical status
Phase 1/2: PRI-724 (modulator); C 82 (inhibitor); CCS1477
Phase 1: FT-7051
Patented: Pyrrolo-pyrrolone derivative 6 (inhibitor)
Investigative: ischemin (inhibitor); SGC-CBP30 (inhibitor); I-CBP112 (inhibitor)
